# Lodder-Merla syndrome type 1 with impaired intellectual development and cardiac arrhythmia

Organism: Rattus norvegicus
Source: Alliance of Genome Resources disease annotations
Evidence codes: IEA electronic annotation

A syndrome that is characterized by delayed psychomotor development, severe intellectual disability with poor or absent speech, and bradycardia and/or cardiac sinus arrhythmias and that has material basis in homozygous or compound heterozygous mutation in the GNB5 gene on chromosome 15q21.

Associated genes (1):
- Gnb5 (G protein subunit beta 5): implicated via orthology, IEA based on GNB5 (Hsa)

Identifier: DOID:0081008
Synonyms: GNB5-related intellectual disability-cardiac arrhythmia syndrome; IDDCA; intellectual developmental disorder with cardiac arrhythmia
Parent terms: is a autosomal recessive disease; is a intellectual disability; is a syndrome; is a Cardiac Arrhythmias; is a Psychomotor Disorders
